Disease: Velopharyngeal dysfunction
Species: Homo sapiens
Database: DisGeNET, all sources
UMLS: C4280669
Class: Finding

Score 0.1 to 0.3 (18):
CHRNA3, CRMP1, PLG, PPL, TBC1D5, TTC28, LILRA4, TINAG, BZW2, CLEC4A, BNC2, NUBPL, TEKT5, PDZD9, LINC01588, LINC00319, SPANXA2-OT1, LINC02731
